Disease: branchiootorenal syndrome 1
Species: Homo sapiens
Database: Alliance of Genome Resources disease annotations
Description: A branchiootorenal syndrome that has material basis in heterozygous mutation in the EYA1 gene on chromosome 8q13.3.
Identifier: DOID:0111423
Synonyms: BOR1
Parent terms: is a branchiootorenal syndrome
Evidence codes: IAGP association of genotype and phenotype

Associated genes (1):
- EYA1 (EYA transcriptional coactivator and phosphatase 1): implicated, IAGP
